BENZO[a]PYRENE
Homo sapiens, Probes & Drugs

Targets (6):
- ACHE (acetylcholinesterase (Yt blood group)): cellular pActivity 4.55
- AHR (aryl hydrocarbon receptor): biochemical pActivity 8.3; cellular pActivity 5.57
- CYP1A2 (cytochrome P450 family 1 subfamily A member 2): cellular pActivity 7.4
- ERBB2 (erb-b2 receptor tyrosine kinase 2): cellular pActivity 4.38
- FYN (FYN proto-oncogene, Src family tyrosine kinase): cellular pActivity 4.58
- MAOA (monoamine oxidase A): cellular pActivity 5.22
